# Acne

Organism: Homo sapiens
Source: Enrichr library Jensen DISEASES
Set type: genes associated with a disease
Resource: http://diseases.jensenlab.org/

Genes (18):
- AARS1 (alanyl-tRNA synthetase 1)
- ADSL (adenylosuccinate lyase)
- CXCL8 (C-X-C motif chemokine ligand 8)
- DEFB104A (defensin beta 104A)
- DEFB104B (defensin beta 104B)
- DEFB4A (defensin beta 4A)
- FOXO1 (forkhead box O1)
- NCSTN (nicastrin)
- NPS (neuropeptide S)
- PNN (pinin, desmosome associated protein)
- PRPF38A (pre-mRNA processing factor 38A)
- PSENEN (presenilin enhancer, gamma-secretase subunit)
- PSTPIP1 (proline-serine-threonine phosphatase interacting protein 1)
- RNASE7 (ribonuclease A family member 7)
- SHBG (sex hormone binding globulin)
- SMNDC1 (survival motor neuron domain containing 1)
- SULT2A1 (sulfotransferase family 2A member 1)
- TLR2 (toll like receptor 2)
